Organism: Caenorhabditis elegans
Source: WormBase phenotype annotations

Genes whose perturbation gives this phenotype (20):
- mig-14 (Protein wntless homolog): (allele) WBPaper00002582
- sma-3 (Dwarfin sma-3): (allele) WB:WBVar00143246
- sos-1 (Son of sevenless homolog): (RNAi) WBPaper00004213
- mab-31 (Male abnormal protein mab-31): (allele) WBPaper00036735
- let-23 (Receptor tyrosine-protein kinase let-23;receptor protein-tyrosine kinase): (allele) WBPaper00001404; (allele) WBPaper00002375
- cye-1 (G1/S-specific cyclin-E): (allele) WBPaper00004382
- cogc-1 (Conserved oligomeric Golgi complex subunit 1): (allele) WBPaper00036735
- egl-20 (Protein Wnt): (allele) WBPaper00002582
- lin-49 (Protein lin-49): (allele) WB:WBVar00248947
- lin-31 (Protein lin-31): (allele) WBPaper00003626
- pop-1 (Protein pop-1): (allele) WBPaper00027345
- mig-15 (Serine/threonine-protein kinase mig-15): (allele) WBPaper00006110
- daf-4 (Cell surface receptor daf-4;Serine/threonine-protein kinase receptor;receptor protein serine/threonine kinase): (allele) WBPaper00003626
- sma-4 (Dwarfin sma-4;MH2 domain-containing protein): (allele) WB:WBVar00143436
- sma-2 (Dwarfin sma-2;MH2 domain-containing protein): (allele) WB:WBVar00143257
- pal-1 (Homeobox protein pal-1): (allele) WBPaper00003428
- ptp-3 (Tyrosine-protein phosphatase Lar-like;protein-tyrosine-phosphatase): (allele) WBPaper00006110
- unc-34 (VASP tetramerization domain-containing protein;VASP_tetra domain-containing protein;WH1 domain-containing protein): (allele) WB:WBVar00143110
- mig-1 (Frizzled-4): (allele) WBPaper00002582
- nob-1 (Homeobox protein nob-1): (allele) WB:WBVar00054617

Phenotype: spicules crumpled
The elongated sclerotized structures covered by a hardened layer of cuticle in the male tail (which are actively everted during copulation to fasten the male copulatory fan to the vulva) are deformed. In C. elegans males there are two copulatory spicules.
Identifier: WBPhenotype:0000296
Parent terms: is a spicule morphology variant
